# positive regulation of neutrophil activation

Organism: Homo sapiens
Source: Gene Ontology annotations
Aspect: biological process
Evidence codes: IEA electronic annotation; IMP mutant phenotype; ISS sequence or structural similarity

Any process that activates or increases the frequency, rate or extent of neutrophil activation.

Genes annotated directly (3):
- TNF (tumor necrosis factor): involved in, IEA
- IL16 (interleukin 16): acts upstream of or within, ISS (occurs in lung) PMID:30089723
- PLPP6 (phospholipid phosphatase 6): involved in, IMP PMID:23568778

Complexes and other annotated entities (1):
- hsa-miR-155-5p: acts upstream of, ISS (part of cellular response to virus; occurs in myocardium; part of inflammatory response)

Identifier: GO:1902565
Synonyms: up regulation of neutrophil activation; up-regulation of neutrophil activation; upregulation of neutrophil activation
Parent terms: is a positive regulation of leukocyte activation; is a regulation of neutrophil activation
Regulates: positively regulates neutrophil activation
